# regulation of DNA damage checkpoint

Organism: Caenorhabditis elegans
Source: Gene Ontology annotations
Aspect: biological process
Evidence codes: IMP mutant phenotype

Any process that modulates the frequency, rate or extent of a DNA damage checkpoint.

Genes annotated directly (2):
- scc-2 (Nipped-B-like protein scc-2): involved in, IMP PMID:21856158
- scc-3 (Cohesin subunit scc-3): involved in, IMP PMID:21856158

Further genes annotated to more specific terms (3):
- smk-1 (Serine/threonine-protein phosphatase 4 regulatory subunit 3-like central domain-containing protein)
- gei-17 (E3 SUMO-protein ligase gei-17)
- polh-1 (DNA polymerase eta)

Identifier: GO:2000001
Parent terms: is a regulation of cellular response to stress; is a regulation of cell cycle checkpoint
Regulates: regulates DNA damage checkpoint signaling
Child terms with annotated genes: regulation of mitotic DNA damage checkpoint (3); negative regulation of DNA damage checkpoint (3)
